# positive regulation of cyclin-dependent protein kinase activity

Organism: Mus musculus
Source: Gene Ontology annotations
Aspect: biological process
Evidence codes: ISO sequence orthology

Any process that activates or increases the frequency, rate or extent of cyclin-dependent protein kinase activity.

Genes annotated directly (1):
- Stox1 (storkhead box 1): involved in, ISO

Further genes annotated to more specific terms (9):
- Cdk5rap1 (CDK5 regulatory subunit associated protein 1)
- Cdc6 (cell division cycle 6)
- Ccny (cyclin Y)
- Psmd10 (proteasome (prosome, macropain) 26S subunit, non-ATPase, 10)
- Spdya (speedy/RINGO cell cycle regulator family, member A)
- Pim1 (Pim1, proto-oncogene, serine/threonine kinase)
- Stil (Scl/Tal1 interrupting locus)
- Cdkn1b (cyclin dependent kinase inhibitor 1B)
- Spdye4a (speedy/RINGO cell cycle regulator family, member E4A)

Identifier: GO:1904031
Synonyms: up regulation of cyclin-dependent protein kinase activity; up-regulation of cyclin-dependent protein kinase activity; upregulation of cyclin-dependent protein kinase activity
Parent terms: is a positive regulation of protein kinase activity
Child terms with annotated genes: positive regulation of cyclin-dependent protein serine/threonine kinase activity (9)
